Organism: Homo sapiens
Source: LncTarD

Positively regulated targets (8):
- alpha-synuclein: Parkinson's disease, ceRNA(miR-1277-5p), cell viability(-);apoptosis process(+); PMID 30671473
- CLU (clusterin): Parkinson's disease, cancer progression(+); PMID 31004593
- E-cadherin: Colon cancer, ubiquitination, cell invasion(+);cell migration(+); PMID 30594943
- TGFB1 (transforming growth factor beta 1): Thoracic aortic aneurysm, cell proliferation(+);apoptosis process(-); PMID 30302790
- OLR1 (oxidized low density lipoprotein receptor 1): Atherosclerosis, apoptosis process(+); PMID 28983628
- SMOC1 (SPARC related modular calcium binding 1): Non-small cell lung cancer, ceRNA(miR-17-5p), tumor growth(+); PMID 30535441
- PTEN (phosphatase and tensin homolog): Liver fibrosis, ceRNA(miR-181b), fibrotic(-); Osteosarcoma, cell proliferation(-);PTEN/AKT signaling pathway(-); PMID 27610008, 29136769
- SIRT1 (sirtuin 1): Atherosclerosis, ceRNA(miR-221), cell proliferation(+);cell migration(+);angiogenesis(+); PMID 34541816

Negatively regulated targets (15):
- BBC3 (BCL2 binding component 3): Non-small cell lung cancer, apoptosis process(-); PMID 30556447
- MDM2 (MDM2 proto-oncogene): Breast cancer, epigenetic regulation, apoptosis process(-);cell migration(+);cell invasion(+);NF-kB signaling pathway(+);STAT3 signaling pathway(+); PMID 32062693
- CDK4 (cyclin dependent kinase 4): Diffuse large B-cell lymphoma, cell proliferation(-);cell cycle(-); PMID 26475621
- MIR130B (microRNA 130b): Osteosarcoma, cell proliferation(-);PTEN/AKT signaling pathway(-); PMID 29136769
- MIR625 (microRNA 625): Parkinson's disease, cancer progression(+); PMID 31004593
- MIR451A (microRNA 451a): Osteoarthritis, sponge, apoptosis process(+); PMID 30272288
- BCL2 (BCL2 apoptosis regulator): Non-small cell lung cancer, cell proliferation(-);cell migration(-);apoptosis process(+); PMID 30535441
- miR-9: Hepatocellular carcinoma, sponge, cancer progression(-); PMID 32582435
- HIF1A (hypoxia inducible factor 1 subunit alpha): Liver cancer, expression regulation, apoptosis process(+);cell proliferation(-);cell invasion(-); PMID 32582435
- MMP9 (matrix metallopeptidase 9): Non-small cell lung cancer, cell proliferation(-);cell migration(-);apoptosis process(+); PMID 30535441
- CCND1 (cyclin D1): Diffuse large B-cell lymphoma, cell proliferation(-);cell cycle(-); PMID 26475621
- STAT3 (signal transducer and activator of transcription 3): Head and neck squamous cell carcinoma, epigenetic regulation, JAK2/STAT3 signaling pathway(-);cancer progression(-); Prostate cancer, transcriptional regulation, chemosensitivity(-); PMID 30857539, 31189930
- GLS2 (glutaminase 2): Urinary bladder cancer, cell growth(-);cell proliferation(-); PMID 30902882
- Cyclin D: Oesophageal cancer, expression regulation, cell cycle(-); PMID 32582435
- PKM (pyruvate kinase M1/2): Prostate cancer, tumorigenesis(-);cell proliferation(-); PMID 28994148

Targets reported both ways (1):
- CDKN1A (cyclin dependent kinase inhibitor 1A): Diffuse large B-cell lymphoma, cell proliferation(-);cell cycle(-); Liver fibrosis, cell cycle(-);cell proliferation(-); Oesophageal cancer, expression regulation, cell cycle(-);cell proliferation(+); PMID 26475621, 26433205, 32582435

Targets, other relation (1):
- HNRNPK (heterogeneous nuclear ribonucleoprotein K): Cancer, interact with protein, apoptosis process(+); PMID 20673990

Regulator (lncRNA or gene): TP53COR1 (tumor protein p53 pathway corepressor 1)
